GO term: mitochondrial calcium ion homeostasis
Species: Gallus gallus
Database: Gene Ontology annotations
Description: Any process involved in the maintenance of an internal steady state of calcium ions within the cytoplasm of a cell or between mitochondria and their surroundings.
Identifier: GO:0051560
Synonyms: calcium ion homeostasis in mitochondria; calcium ion homeostasis in mitochondrion; mitochondrial calcium ion concentration regulation; regulation of calcium ion concentration in mitochondria; regulation of calcium ion concentration in mitochondrion; regulation of mitochondrial calcium ion concentration
Parent terms: is a intracellular calcium ion homeostasis
Child terms with annotated genes: positive regulation of mitochondrial calcium ion concentration (5); negative regulation of mitochondrial calcium ion concentration (2)
Aspect: biological process
Evidence codes: IBA biological aspect of ancestor; IEA electronic annotation; ISS sequence or structural similarity

Genes annotated directly (8):
- SLC8B1 (solute carrier family 8 member B1): involved in, ISS
- MCU (mitochondrial calcium uniporter): involved in, IEA; IBA
- SMDT1 (single-pass membrane protein with aspartate rich tail 1): involved in, IEA; IBA
- MICU3 (mitochondrial calcium uptake family member 3): involved in, IBA
- PDZD8 (PDZ domain containing 8): involved in, IEA; IBA
- MICU2 (mitochondrial calcium uptake 2): involved in, IBA; IEA
- ANXA6 (annexin A6): involved in, IBA
- LETM1 (leucine zipper and EF-hand containing transmembrane protein 1): involved in, IEA; ISS

Genes annotated directly: involved in, IEA (5):
- A0A8V0X7R9
- AFG3L2 (AFG3 like matrix AAA peptidase subunit 2)
- COX16 (COX16, cytochrome c oxidase assembly homolog)
- MAIP1 (matrix AAA peptidase interacting protein 1)
- MCUB (mitochondrial calcium uniporter dominant negative beta subunit)

Further genes annotated to more specific terms (3):
- TGM2 (transglutaminase 2)
- RAP1GDS1 (Rap1 GTPase-GDP dissociation stimulator 1)
- MCUR1 (mitochondrial calcium uniporter regulator 1)
